Gene set: TG(14:0/20:4(8Z,11Z,14Z,17Z)/22:6(4Z,7Z,10Z,13Z,16Z,19Z))
Species: Homo sapiens
Database: Harmonizome dataset HMDB Metabolites of Enzymes
Link: http://www.hmdb.ca/metabolites/HMDB42839
Set type: metabolite
Association: protein-metabolite associations by manual literature curation
Measurement: association by literature curation

Genes (34):
APOB, PNPLA3, P4HB, CETP, PNLIPRP1, APOC3, LIPA, PNLIP, CPT1A, CPT2, LPL, APOA4, APOA5, MGLL, MOGAT1, CES1, SLC27A1, CEL, LIPF, MOGAT2, PNPLA4, LIPG, LIPE, CPT1B, PLB1,
APOE, MOGAT3, LIPC, APOA1, DGAT2, PNLIPRP2, DGAT1, MTTP, CD36
